# MAST2 (microtubule associated serine/threonine kinase 2)

Organism: Homo sapiens
Source: KEA3, PhosphoNetworks.rawKSI library
Content: substrates found on protein microarrays (PhosphoNetworks)

Substrates (15):
CHGB, CSRP3, CTTN, EPHB3, ERCC6L, GNA12, GPBP1L1, MTA1, NFATC4, NUP133, PDS5A, SMARCA4, SOX10, TCEAL2, UBE2L3
